CIPROFIBRATE
Homo sapiens, Probes & Drugs

Targets (4):
- BLM (BLM RecQ like helicase): biochemical pActivity 4.75
- AMPC: biochemical pActivity 5.3
- PPARA (peroxisome proliferator activated receptor alpha): agonist; biochemical pActivity 6.05; cellular pActivity 6.05; drug target
- LMNA (lamin A/C): biochemical pActivity 5.4
